Organism: Homo sapiens
Source: Rat Genome Database disease ontology annotations
Evidence codes: ISO sequence orthology

Genes annotated directly (3):
- FOXO1 (forkhead box O1): ISO PMID:17254969
- FOXO3 (forkhead box O3): ISO PMID:17254969
- FOXO4 (forkhead box O4): ISO PMID:17254969

Disease: lymphoblastic lymphoma
A lymphoma that has material basis in immature malignant lymphocytes (lymphoblasts) committed to the B-cell or T-cell lineage and located in primarily lymph nodes or located in extranodal sites.
Identifier: DOID:0080147
Parent terms: is a lymphoma
